Disease: Pulmonary Hemorrhage
Species: Homo sapiens
Database: Rat Genome Database disease ontology annotations
Identifier: DOID:9003202
Synonyms: Hemorrhagic Lung; Intra-Alveolar Hemorrhage
Parent terms: is a lung disease; is a Respiratory Signs and Symptoms; is a Hemorrhage
Evidence codes: IAGP association of genotype and phenotype; ISO sequence orthology

Genes annotated directly (4):
- NOTCH1 (notch receptor 1): IAGP from ClinVar PMID:25741868
- PSEN2 (presenilin 2): ISO PMID:10518543
- GNAS (GNAS complex locus): IAGP from ClinVar PMID:25741868
- ELANE (elastase, neutrophil expressed): ISO PMID:7587785
